# 16274478

Organism: Homo sapiens
Source: miEAA, miRBase Pubmed precursor

microRNAs (31):
hsa-mir-329-1, hsa-mir-452, hsa-mir-450a-2, hsa-mir-382, hsa-mir-379, hsa-mir-377, hsa-mir-545, hsa-mir-487a, hsa-mir-329-2, hsa-mir-487b, hsa-mir-503, hsa-mir-193b, hsa-mir-363, hsa-mir-544a, hsa-mir-450a-1, hsa-mir-362, hsa-mir-374a, hsa-mir-542, hsa-mir-493, hsa-mir-370, hsa-mir-20b, hsa-mir-381, hsa-mir-432, hsa-mir-451a, hsa-mir-369,
hsa-mir-409, hsa-mir-376a-1, hsa-mir-539, hsa-mir-367, hsa-mir-494, hsa-mir-410
